Tyrosine-protein kinase BRK (PTK6)
Therapeutic Target Database, clinical trial target

Gene: PTK6
Synonyms: Protein-tyrosine kinase 6; Breast tumor kinase; BRK
Class: Kinase
EC number: EC 2.7.10.2
Function: Non-receptor tyrosine-protein kinase implicated in the regulation of a variety of signaling pathways that control the differentiation and maintenance of normal epithelia, as well as tumor growth. Function seems to be context dependent and differ depending on cell type, as well as its intracellular localization. A number of potential nuclear and cytoplasmic substrates have been identified. These include the RNA-binding proteins: KHDRBS1/SAM68, KHDRBS2/SLM1, KHDRBS3/SLM2 and SFPQ/PSF; transcription factors: STAT3 and STAT5A/B and a variety of signaling molecules: ARHGAP35/p190RhoGAP, PXN/paxillin, BTK/ATK, STAP2/BKS. Associates also with a variety of proteins that are likely upstream of PTK6 in various signaling pathways, or for which PTK6 may play an adapter-like role. These proteins include ADAM15, EGFR, ERBB2, ERBB3 and IRS4. In normal or non-tumorigenic tissues, PTK6 promotes cellular differentiation and apoptosis. In tumors PTK6 contributes to cancer progression by sensitizing cells to mitogenic signals and enhancing proliferation, anchorage-independent survival and migration/invasion. Association with EGFR, ERBB2, ERBB3 may contribute to mammary tumor development and growth through enhancement of EGF-induced signaling via BTK/AKT and PI3 kinase. Contributes to migration and proliferation by contributing to EGF-mediated phosphorylation of ARHGAP35/p190RhoGAP, which promotes association with RASA1/p120RasGAP, inactivating RhoA while activating RAS. EGF stimulation resulted in phosphorylation of PNX/Paxillin by PTK6 and activation of RAC1 via CRK/CrKII, thereby promoting migration and invasion. PTK6 activates STAT3 and STAT5B to promote proliferation. Nuclear PTK6 may be important for regulating growth in normal epithelia, while cytoplasmic PTK6 might activate oncogenic signaling pathways.

Drugs by highest clinical status
Phase 1: ISIS-CRP (inhibitor)
Investigative: PMID21855335C19a (inhibitor)
